Organism: Homo sapiens
Source: ChEA3 tissue library, adipose
Content: genes co-expressed with the factor in samples of this tissue

Co-expressed genes (300):
ODF2L, ZSCAN30, GABPB2, ZNF347, ZNF519, ZNF431, SPEF2, ZNF585B, CCDC125, HELB, CCL28, ZNF470, NPAP1, UNC80, C12orf76, LINC02898, ATXN3, HYKK, ZC3H12D, NSRP1, CYB5R4, SLC35E3, TBC1D32, CCDC30, ZKSCAN3,
CYB5R5, AL023806.1, ZNF587, MTRFR, EFHC1, DNAJC10, SFT2D2, ST8SIA5, ABCC9, ZNF486, OLA1P3, FIRRM, TCEANC2, POU2AF1, INTU, ALG11, GOSR1, SLFN12L, RPAP2, ZNF713, TYW5, ZNF665, ZNF620, FAM241A, STK33,
AKR1B15, RBM28, FRK, LIN28A, KCNA7, AP005901.1, ALOX12P2, PATE4, ZNF667, REL, PARP15, ABI2, OPHN1, ADGRF1, FSIP2, GPR82, FAM228B, SACK1F, LPAL2, MAS1, TNFRSF9, CCDC122, CEACAM22P, RP11-455G16.1, KYNU,
RNF115, NEDD4, ZNF7, NOS1, GOLGB1, GLB1L3, DENND2C, ANKRD36BP2, RNFT2, SGSM1, NIBAN3, MAB21L3, ZNF670-ZNF695, NWD1, CTD-2311M21.2, IYD, MDS2, ABHD12B, FAM47E, ZNF554, GALR1, PHACTR4, CMSS1, ADGRD2, MIPOL1,
EPB41L4A, KPNA5, PGM5P2, LDHAL6CP, CATSPERG, MYLK3, SULT1B1, GADL1, TCAF2, ATP9B, KLRD1, NOPCHAP1, MTCO3P39, WDPCP, RP11-169L17.3, BSND, RP11-231P20.2, CFAP74, CIMIP5, PDE6A, TTC34, ZIK1P1, RP5-1000K24.2, ZNF440, HTRA4,
CYSLTR1, ZC3H11D, LRRC57, NBPF9, ACBD7, RILPL2, ZNF556, CASP10, PLEKHD1, CYP2B6, GRM6, MTND4P23, VPS13B, TEX9, TMEM182, C4orf36, CCDC150, TRMT10B, MROH7, TPR, AGO3, MTCO1P1, RASEF, OR7E94P, QTRT2,
SLC6A20, CA5A, ZNF558, MDM4, SDR42E1, ZNF114, ADAMTSL3, C4BPB, FAM227A, CFAP251, LRRK1, HHLA1, HTN3, TMEM212, C2CD3, TTC16, ZNF793, ASTN2, WTIP, PACRGL, CYP4V2, ATP10B, SLC24A4, SLC27A5, NHSL2,
C17orf75, KIF6, LRTOMT, PRRG4, UBN2, MCF2L2, ANKLE1, KLHL6, GABRB3, CDC20B, PEX26, BCAS4, ZNF365, PEAK1, KIAA2012, SPINK9, MPIG6B, CFLAR, WFDC1, FGF13, BOD1L1, SCGB3A2, UTS2B, ZNF264, CFAP69,
RPS6KA5, TMEM45A, STMND1, TCF23, TMEM236, SPC25, CFAP54, ASB3, CYP8B1, PCDHA9, CYP3A5, USP8, CATSPER2, ORC4, BLOC1S6, ZFP14, C13orf42, ZNF660, OR7D2, PRDM7, PLA2G2C, RIMS2, C2orf81, PRR3, ZNF814,
HOPX, AL356289.1, HHLA2, HAMP, RP11-44D5.1, HRG, NCMAP, UGT1A1, FTO, SHISA9, HTN1, SCN2B, ZNF791, CFAP97D1, MPHOSPH8, ZNF675, GABRP, SH2D3A, CEACAM8, TBC1D8B, ZNF681, KIAA1328, CALB1, ZNF716, SSBP2,
INO80C, CRX, FAM9B, MYCBPAP, FLACC1, CCDC38, CAPS2, ACSM2A, RHBG, ZBTB8A, SFTPB, AGBL1, PCSK5, ARHGEF9, REXO1L1P, PCM1, RP11-153I24.5, IDO2, ZNF766, ZC3H8, HYPK, RP11-153M7.3, NADSYN1, KMT2A, NCBP3,
CFAP92, OR11A1, RP11-624J6.2, ZNF677, SH3GL1P1, TMEM116, WHAMMP3, ZNF493, RSPH10B2, SPIB, DNAL1, SPDYE16, AC008072.1, DCDC1, DNAH2, UGT2A1, HAP1, SLC5A5, HMGB1P39, CTB-134H23.3, GSG1, KCNK10, FCRL2, SCAI, PTGES3L

Transcription factor: ZNF439 (zinc finger protein 439)
